Organism: Drosophila melanogaster
Source: Gene Ontology annotations
Aspect: biological process
Evidence codes: IBA biological aspect of ancestor; IDA direct assay; IEA electronic annotation; IMP mutant phenotype; NAS non-traceable author statement

Genes annotated directly (10):
- TfIIA-S-2 (TfIIA-S-2): involved in, NAS PMID:10908585; IBA
- TfIIEbeta (Transcription factor IIEbeta): involved in, IDA PMID:9012800
- Tbp (TATA binding protein): involved in, IDA PMID:7600579
- TfIIEalpha (Transcription factor IIEalpha): involved in, IDA PMID:9012800
- TfIIA-L (Transcription factor IIA L): involved in, NAS PMID:10908585; NAS PMID:7958898
- Taf2 (TBP-associated factor 2): involved in, IDA PMID:7600579; IDA PMID:8178153; IEA
- M1BP (Motif 1 Binding Protein): involved in, IMP PMID:23708796
- TfIIA-S (Transcription-factor-IIA-S): involved in, NAS PMID:7958898; IBA
- Taf1 (TBP-associated factor 1): involved in, IDA PMID:7600579; IBA
- Taf11 (TBP-associated factor 11): involved in, IEA; IBA

Genes annotated directly: involved in, IBA (8):
- Taf7 (TBP-associated factor 7)
- Taf12 (TBP-associated factor 12)
- NC2beta (Negative Cofactor 2beta)
- Taf6 (TBP-associated factor 6)
- Taf9 (TBP-associated factor 9)
- Saf6 (SAGA factor-like TAF6)
- mia (meiosis I arrest)
- TfIIB (Transcription factor IIB)

Complexes and other annotated entities (3):
- General transcription factor complex TFIIA, TfIIA-S variant: involved in, NAS PMID:7958898
- General transcription factor complex TFIIA, TfIIA-S-2 variant: involved in, NAS PMID:10908585
- General transcription factor TFIIE complex: involved in, IDA PMID:9012800

GO term: RNA polymerase II preinitiation complex assembly
The formation of a large multiprotein-DNA complex that self-assembles on gene promoter through the sequential recruitment of the general initiation factors that compose the preinitiation complex (PIC) (which may include TFIIA, TFIIB, TFIID, TFIIE, TFIIF, and TFIIH complexes). The PIC engages RNA polymerase II on its DNA template strand and sparks polymerization of the first few RNA nucleotides of the nascent transcript, of which 8 are base-paired with the DNA template within a DNA bubble. PIC assembly may result in a pause step, which marks the end of the PIC assembly and may be followed by promoter clearance (exact synonym: promoter escape). For RNA polymerase II PIC assembly is preceded by the formation of a nucleosome-free region that allows the transcription machinery to access the promoter DNA.
Identifier: GO:0051123
Synonyms: RNA polymerase II transcription PIC biosynthesis; RNA polymerase II transcription PIC formation; RNA polymerase II transcriptional preinitiation complex assembly; RNA polymerase II transcriptional preinitiation complex formation
Parent terms: is a transcription preinitiation complex assembly; part of transcription initiation at RNA polymerase II promoter
